mitotic spindle pole
Bos taurus, Gene Ontology annotations

Either of the ends of a mitotic spindle, a spindle that forms as part of mitosis, where spindle microtubules are organized; usually contains a microtubule organizing center and accessory molecules, spindle microtubules and astral microtubules.

Identifier: GO:0097431
Parent terms: is a spindle pole; part of mitotic spindle
Aspect: cellular component
Evidence codes: IBA biological aspect of ancestor; IEA electronic annotation; ISS sequence or structural similarity

Genes annotated directly (10):
- RMDN3 (regulator of microtubule dynamics 3): is active in, IBA
- SACK1D (scaffolding CK1 anchoring protein D): is active in, IBA | located in, ISS; IEA
- RMDN2 (regulator of microtubule dynamics 2): is active in, IBA
- MAPRE1 (microtubule associated protein RP/EB family member 1): is active in, ISS
- F1MFW0: is active in, IBA | located in, IEA
- RAE1 (ribonucleic acid export 1): located in, ISS; IEA
- MAP10 (microtubule associated protein 10): is active in, IBA | located in, ISS; IEA
- EML1 (EMAP like 1): colocalizes with, IEA
- RMDN1 (regulator of microtubule dynamics 1): located in, IEA | is active in, IBA
- MAD1L1 (mitotic arrest deficient 1 like 1): colocalizes with, IEA

Genes annotated directly: located in, IEA (13):
- ASPM (assembly factor for spindle microtubules)
- AURKB (aurora kinase B)
- CNTRL (centriolin)
- FAM161A (FAM161 centrosomal protein A)
- GIT1 (GIT ArfGAP 1)
- KAT5 (lysine acetyltransferase 5)
- KATNA1 (katanin catalytic subunit A1)
- KIF20B (kinesin family member 20B)
- NSMCE1 (NSE1 homolog, SMC5-SMC6 complex component)
- PLK1 (polo like kinase 1)
- SPAG5 (sperm associated antigen 5)
- STAG1 (STAG1 cohesin complex component)
- STAG2 (STAG2 cohesin complex component)

Genes annotated directly: located in, ISS (5):
HSF1 YPEL5 BCCIP AURKA SMC3
